regulation of dephosphorylation
Mus musculus, miEAA, miRPathDB GO Biological process mature

microRNAs (3):
mmu-miR-291b-5p, mmu-miR-16-5p, mmu-miR-291a-5p
